aurkb
Homo sapiens, Harmonizome dataset GeneRIF Biological Term Annotations

aurora kinase B. This gene encodes a member of the aurora kinase subfamily of serine/threonine kinases. The genes encoding the other two members of this subfamily are located on chromosomes 19 and 20. These kinases participate in the regulation of segregation of chromosomes during mitosis and meiosis through association with microtubules. A pseudogene of this gene is located on chromosome 8. Multiple transcript variants encoding different isoforms have been found for this gene. [provided by RefSeq, Jan 2013] (NCBI Entrez Gene Database, 9212)

Set type: biological term
Association: gene-biological term associations from literature-supported statements describing functions of genes
Measurement: association by literature curation

Genes (12):
- ABL1 (ABL proto-oncogene 1, non-receptor tyrosine kinase)
- AKT1 (AKT serine/threonine kinase 1)
- AURKA (aurora kinase A)
- AURKB (aurora kinase B)
- AURKC (aurora kinase C)
- BCR (BCR activator of RhoGEF and GTPase)
- BRAF (B-Raf proto-oncogene, serine/threonine kinase)
- BUB1 (BUB1 mitotic checkpoint serine/threonine kinase)
- CHMP4C (charged multivesicular body protein 4C)
- HSPA4 (heat shock protein family A (Hsp70) member 4)
- SYCP3 (synaptonemal complex protein 3)
- WEE1 (WEE1 G2 checkpoint kinase)
